# ZNF217 (zinc finger protein 217)

Organism: Homo sapiens
Source: ChEA3, ReMap ChIP-seq library
Content: genes near the strongest ChIP-seq peaks of the factor, merged over experiments

Putative targets (1445):
MIR21, RNU6-450P, ZMYND8, PARD6B, BRIP1, GRHL2, S100A10, LINC01754, LINC01522, LINC02067, AURKB, LINC00324, LINC00111, BFSP2-AS1, LINC00592, LINC02874, BCAS4, KRT18, KRT8, ALOXE3, HES7, CALML5, LINC01523, CALML3, RNVU1-6,
LINC02288, LINC01719, MIR6883, RNU6-925P, HJV, KRT7, BORCS6, CALML3-AS1, OSGIN2, LINC00992, OR6S1, RNASE11, BCAS1, MIOS, SEMA3C, C19orf33, RNU6-497P, ELF3-AS1, LINC01661, RNU6-929P, LINC01298, ESR1, MIR4756, RNU6-563P, IRF2BPL,
CFAP418-AS1, PER1, RNA5SP84, LINC02130, GPRC5A, CEP15, MIR4654, MIR548A2, RASEF, ELF3, NCOA3, KRT7-AS, XBP1, TRIM7, TMEM107, PIGC, TRIM41, MIR4638, SPTSSB, RNASE4, ANG, RN7SKP262, RN7SKP133, PDZK1, KAT2B,
VAMP2, MIR4429, KRT86, NACA2, SNORD118, SACK1A, SDC4, MIR135A2, RNU6-1020P, GRAMD2B, EFNA1, MIR181A1HG, ERMP1, MIR1208, CD160, DSCAM-AS1, THSD4, ARRB1, YIF1B, RNA5SP444, KRT80, TANK, SLC50A1, RNU6-1008P, HMGN4,
LINC00365, LINC02481, NECTIN4, OVOL2, CA12, NAV2-AS2, MIR6740, MIR6775, S100P, H4C8, RNU7-14P, RNU6-281P, PERP, KCNK6, DKK2, RIPOR3, MARCHF10, VTRNA1-2, LINC02373, KCNN4, VGLL4, RN7SL441P, MS4A7, MS4A14, RN7SL563P,
DPM3, ID1, RAD51C, SULF2, TEX14, EHF, LINC00479, ANKRD35, RNU4ATAC14P, MIR3193, BZW2, NAALADL2-AS2, ANKMY2, MIR4729, RN7SL284P, RNVU1-34, RNU1-52P, RNU1-108P, LINC02568, VTRNA1-3, AP2S1, LINC00112, VTRNA1-1, ELOVL2, RNU6-185P,
LGALS3, RNA5SP44, MYOF, RNU6-1336P, CRKL, WWC3-AS1, RPEL1, RNU7-195P, LINC02015, MGP, CD180, ELOVL2-AS1, LINC01348, SLC39A6, LINC01553, ELP2, GPR37L1, LOXL1, UBE2H, HSPA4, UBALD2, APOH, C6orf141, DSP, PKP2,
MIR4776-1, GLTP, LOXL1-AS1, PIEZO1, LINC01948, ZC3H4, SAE1, KLHDC9, ABLIM3, MIR1293, TMED10, SNORA14A, RNU6-1013P, MIR378H, MIR4325, P2RY2, NEBL, NEBL-AS1, DNMBP, MIR3150BHG, MIR3150B, MLPH, CTSV, MIR3921, LINC02324,
MIR646HG, PADI3, LRATD2, FREM2, RNU6-739P, RNU6-42P, RNU7-107P, BMP5, COL5A1-AS1, SNTB2, SUCNR1, LINC01701, LINC02099, CCN5, EMP2, LINC00589, RHOD, MIR6827, LINC02289, MIR4472-2, ALDOA, PPP4C, PCAT1, TSPAN5, KCNH7,
LINC01962, SRSF1, RNU6-1093P, RNU6-608P, CELSR2, GPR160, TFF1, ECH1, NAT9, CAPZA2, MIR9-3, SLC38A12, TRBV5-5, FXYD4, ZNF341-AS1, ERLN, TBX6, CHMP4B, RNU6-958P, LINC01213, LINC02906, LINC01649, CDH1, TNFRSF11B, SLC25A36,
BMP7, SERPINA11, RN7SL398P, RNU6-662P, MIR6811, TMSB4X, IGSF3, NHERF1, MIR3615, CD55, TIPARP-AS1, MAL, TIPARP, LINC02038, AFAP1, LMAN1L, MIR2278, UBC, RECQL5, SAP30BP, ABCC5-AS1, RN7SKP145, SPPL2A, RNU6-148P, LINC01214,
TRBV6-7, PRICKLE2-AS3, RNA5SP233, RNU6-471P, TXNRD1, ERLNC1, DPEP2, KLF6, TRBV6-6, RN7SL308P, TLE1, RN7SL30P, ADGRF3, SYS1, MIR320B1, RNA5SP429, SPO11, LRTM2, MRFAP1L1, ODC1, RN7SL804P, SEC14L5, CPLX3, VWC2L, DUSP16,
ANXA2, PFAS, JAK1, ERRFI1, ARHGEF37, LINC01891, TRBV7-6, SOX9, MECOM, CBR3-AS1, MIR5188, CSNK1A1, RN7SKP289, YPEL3, F2RL1, DTNA, CPB2, CXADR, SHF, CTC1, SNORA80B, DNPEP, MIR6754, YPEL2, RNU6-951P,
TRAV39, AGBL5-AS1, AMOTL2, SLC25A24, RNU5E-4P, LINC02482, TLCD3B, RHOB, RNVU1-22, AHCY, CATSPER3, RNU7-74P, LINC01555, RNU5E-1, PLEKHF2, DDI2, COL5A1, SYS1-DBNDD2, MIR326, LIF-AS1, SNORD114-1, ST8SIA6-AS1, SNORD114-2, DKK1, GASK1B,
MDS2, RNU6-813P, PRKG1-AS1, WWC3, TRBV5-4, THEM4, PKP1, RN7SL170P, CLVS1, AGR2, RN7SKP69, BFSP1, DSTN, ITCH, FHIP2A, TRA2B, SLC1A5, MIR4648, LINC00879, ARPIN, MIR4450, TFF2, ARPIN-AP3S2, CNOT8, RHPN2,
COLEC12, MIR4469, SIPA1L2, MIR4714, SNORD127, FOXJ3, AADAC, TAGLN2, NIBAN2, MCEE, LINC01716, RBL2, LIPH, MPHOSPH10, RNU4-38P, B3GNT6, WFDC13, KIF23, LINC02082, SNORD114-3, GTF2IRD1, SLC7A2, HCG11, TAF13, HOOK3,
LINC02205, CEP55, RNF223, LINC00536, VASN, LGALS4, ARHGAP30, LY6E, LINC02185, LINC02860, MIR6076, RNF170, B3GALNT1, NMD3, EPHB3, ZNF213-AS1, RNU6ATAC11P, RN7SL163P, VEZF1, MLIP, CP, CAPN5, LINC02343, LINC01873, ATP13A3,
SNORD114-4, RNA5SP113, RNU6-900P, VSTM2A-OT1, SLC35A3, LY6E-DT, SEMA4B, BLVRA, MIR1251, RSBN1, RALB, LINC02186, RTN4, PPL, OAZ3, RNU1-15P, MSMB, FSIP1, RN7SL743P, IL24, RNASE12, SCARNA6, RN7SL346P, DLG5, CAP2,
PARP16, RNU5B-1, MRPL9, PLCB1, CAV2, TES, RNU5A-1, LINC00964, LINC02442, S100A16, EVL, TRIM33, ABAT, DUS2, MIR9-3HG, CT62, SNORD114-5, FAXDC2, AGFG1, LINC01818, PRKCA, HSPB1, SCARNA20, USP3, MIR1252,
ANXA1, TPRN, RNU6-733P, SNORD113-9, BLOC1S4, RBMS3-AS1, SCOC, TFAP2C, GASK1B-AS1, RNU7-26P, MIR3936HG, CERS2, SULT2B1, CAPN8, ID3, RNU6-351P, ZMAT2, CCDC83, TLE3, SLC22A5, ANXA9, LINC02399, HEXB, NR2F2-AS1, MIR1469,
DLG5-AS1, KRTAP3-1, ITGB2-AS1, TRIB3, WFDC10B, TMEM203, NDOR1, NR2F2, RNU6-1220P, TMTC2, MIR3617, LINC01840, MAST4-AS1, FILIP1L, RHOBTB3, ATIC, PKP4-AS1, TRAV40, ZSCAN9, CALM2, KMO, ITGB6, WEE1, SLC25A25, NAIF1,
NAV2-AS3, SNX24, BRWD1, SNORD96A, CXXC5, EXOSC7, MIR4725, MIR365B, RNY1P14, CFAP45, RN7SKP194, S100A11, SNORD114-6, MIR4259, RNU6-491P, LINC00578, SCAND3, TRIM54, FAM110A, LYPD3, UPK2, ACTRT3, TERC, SSNA1, VIPR1,
ANAPC2, ENC1, RNU6-171P, TRABD2A, MLLT3, SLC6A6, SPATA9, ITGB4, SLC22A25, S100A9, RNA5SP74, BCL9L, BATF, TRBV5-6, METTL21A, ZDHHC3, MIR29B1, MYNN, SNORD113-8, SPATA2, SCAANT1, EPB41L4B, ATP13A3-DT, RNU6ATAC41P, RNU2-31P,
PEDS1, PEDS1-UBE2V1, MIR5093, MAP3K20, RNU6-724P, RNU6-1045P, MIR6822, SMIM5, MIR4492, CAMK2G, CLNK, BACH1-AS1, RNU6-22P, SLC7A5, RNU6-384P, PI4KA, IGFL2-AS1, EHD4-AS1, MAL2, GRB7, IQCK, DPEP3, TSKU, FOS, RNU6-534P,
TMSB10, FBP1, S100A14, MATN4, MIR29A, FAM174B, FSIP2-AS1, ITGA10, RN7SL215P, SNAP29, SEPTIN9, MGST1, LLGL2, RAB15, CXXC5-AS1, AGBL5, SUCO, TNK2, TNK2-AS1, MESP2, TMEM167B, COL4A6, TRAV41, ZNF750, TMEM144,
UQCRHL, ZNF365, MIR633, SCARNA5, COL28A1, ESRP1, ATP2C2, RN7SL494P, RNU6-1172P, PVT1, MIR1204, ARHGAP17, SPATS2L, COL4A5, ST6GALNAC1, RNU6-227P, IER5, SACK1A-AS1, RNU6ATAC7P, PPP1R15B, ABCC5, SNORD95, TMEM238L, PIK3C2G, H2BC17,
SPOPL, SIAH2-AS1, ITGB2, MRPL46, MRPS11, TRIB1, MIR3936, PFDN4, RNU6-502P, LINC01742, TXNIP, SNORD113-7, RNU6-911P, CCDC162P, H2AC17, SLC16A11, DOP1B, H3C12, MIR4633, FABP7, SMPDL3A, THRB-IT1, OR2B2, MIEN1, LINC00624,
SLC38A1, MFSD6, TSPAN15, TRERNA1, SMARCA2, TBX2, NAALADL2-AS3, KNOP1, LINC01300, LINC02028, RN7SKP245, ATP8B4, SLC27A2, MIR4513, DNAJC5B, AGBL5-IT1, CYP24A1, DSC1, GNA14-AS1, TRBV7-4, IGSF1, KLF10, RNU7-179P, RN7SL306P, RNU6-1073P,
RARRES1, MFSD1, RAI1, PPCDC, KRT81, RNF157, OSR2, KLK14, SYTL2, LINC01485, S100A12, ACP3, SLC30A3, ZNF213, KRTAP3-2, AMIGO2, YIPF2, ALCAM, TLCD5, TIMM29, RNU6-560P, CTSB, MIR6784, RNU11-6P, MIR554,
PCED1B, LINC02317, SNORD113-6, FARP2, ATOX1, G3BP1, SPINK4, LINC00642, DNAJC5G, LINC00533, RPS3, TRIO, MME, SPNS2, MBTPS1, CIPC, RNU4-83P, TTC6, DPEP2NB, FXYD5, AMN1, RND3, FOXA1, RBPJL, SIAH2,
FOXN1, DOK7, GPR87, RNU6-1153P, MIR4728, DDX42, CTNNAL1, MYLK-AS1, HCAR1, ELOVL5, BRWD1-AS1, ACBD3-AS1, LINC01012, SNORD15A, P2RX4, LINC01714, DYNC1H1, RNA5SP105, RNU6-993P, UPK1B, RNU6-11P, KRTAP1-5, SIDT1, TBC1D30, THOC7,
THOC7-AS1, PTGIS, TRAV38-2DV8, SNORA11B, RHOV, IGSF9, ARHGEF28, SNORD114-7, KCND3, SNORD123, MIR614, SNORD113-5, HACD2, MIR944, H2BC10, ISOC1, RNU6-1146P, TNFAIP8, MLXIP, SCARNA2, FRS2, CFAP276, FBXO38, BICDL1, RN7SL688P,
ELAPOR1, HES1, GSTCD, CACNG4, RN7SL806P, PDIK1L, ART4, COL5A2, GATA2, RNU6-750P, STK3, MIR583, NT5DC3, LINC01750, RNU2-19P, TGIF1, UQCC2, SERPINA3, SRD5A3, MIR193A, TSEN54, RNA5SP137, LINC00316, SLC13A2, ARHGAP12,
LINC00184, ZCCHC10, RN7SL531P, RN7SKP155, TET3, CASKIN2, TMEM210, LMOD2, PIK3C2B, LINC01925, RNU6-359P, LINC02463, MIR629, C16orf54, CCR7, BHLHE40-AS1, FXYD7, ZDHHC7, NCOA4, LFNG, POGLUT3, METRNL, LINC01623, RNF114, RNU2-52P,
RN7SL381P, HS6ST2, SYDE2, RNF208, HS3ST6, SLC12A4, LINC02298, ACMSD, PXN, RN7SL359P, N4BP3, BACH1-IT2, MDH2, KRTAP3-3, RNU6-140P, STYXL1, FAM47E, TUFT1, BRWD1-AS2, MIR151A, LINC01273, SCARB2, OSBPL9, ZPLD1, RAB29,
MIR101-2, ETNK2, PYM1, MICALL1, WDR59, POU5F1, PSORS1C3, HCG27, TMED3, MMP9, SNORD113-4, SNORA63C, PLEKHA7, RNU2-13P, RNA5SP445, MEGF9, SMCR2, BHLHE40, LGI4, TRIL, ARHGAP35, CLIP4, LURAP1L, LNCAROD, ACSBG1,
PAPOLB, METTL18, RNA5SP301, TNS3, SYT12, CYSRT1, MESP1, RNF224, DENR, UMODL1, SKIC8, CMAS, KLHL38, CCDC47, ARHGEF10L, SPAM1, LINC00311, RNU6-928P, C3orf49, TMBIM1, BAG3, H3C8, GLRA2, FKBP1A, DGKA,
SNORA24B, SERPIND1, RNA5SP124, B3GALT5, CATSPERG, TMCC1, TMCC1-DT, RNU6-299P, SNHG18, MIR6869, E2F8, KRTAP1-4, USP25, RPRD1A, SEMA5A, SLC60A1, EEIG2, MYO18A, MIR603, SPMIP3, RN7SL67P, HARS1, SMIM35, RN7SL828P, TMPRSS4,
CPLX2, TMEM94, SNORD114-9, TMX4, RNA5SP85, TBC1D22A, LINC01526, BCCIP, ESRRG, HEG1, ARMC2-AS1, MB21D2, NVL, LINC02124, DGUOK-AS1, LRRC26, HNMT, CYFIP1, ARNT, RABEP1, SELE, UROS, LINC00887, ZNRF1, SNORD63B,
ETF1, AGR3, LINC-ADAIN, SALL4, TMEM78, KIFAP3, SLCO4A1, DMRT2, PIAS3, APMAP, RNU7-6P, PGLYRP4, MAPK13, SNORD63, HARS2, RNU6-90P, SNORD15B, MYB-AS1, LINC01359, SCCPDH, VIL1, RNU6-1195P, MAST4-IT1, WDR47, RNU1-7P,
HHIPL1, IRF2BP2, SNORD114-10, TM4SF1, LIF, LPP-AS2, LINC01731, TRBV6-5, LINC02101, MIR3621, GDPD3, TM4SF1-AS1, KLK13, NUFIP1, BCL9, GPALPP1, RNA5SP89, PAM16, WDR89, NF2, RAD9A, MIR5691, TMEM63C, SOCS2, RNU6-1175P,
PANK3, LINC02454, ACVR2A, STARD13, LINC02584, GATA2-AS1, RNU1-96P, HPS1, ACOX1, TEN1, TEN1-CDK3, UMODL1-AS1, RNA5SP323, GOLM1, RFK, PRLR, PEX11B, MIR3973, TBC1D8-AS1, RGS10, RNU6-242P, LAPTM4A, SYT8, STX19, ZEB1-AS1,
NSUN3, RNU6-12P, LPP, IRX2-DT, LINC01762, KRT40, LINC01547, KIAA2013, DIRC3-AS1, SNORA59A, MIR6882, SLX9, ZNF212, MAX, TOP6BL, SLC16A13, SNORD114-11, LINC01350, SYNPR, MIR6513, SRRM1, INTS2, MIR4296, RN7SL737P, SPINT1-AS1,
PSAPL1, ULK1, SNX27, DHFR2, IRX2, MIR34A, GPR157, SH2D4A, PSME4, ACYP2, RNU2-62P, RNU2-10P, PTHLH, RNU7-13P, HNRNPL, SERINC1, PKIB, UTRN, SHISA9, FBXO32, SPINT1, SLC13A4, RN7SL756P, FXYD1, RNU6-710P,
LINC02408, DAPK1, TBPL2, SLC34A3, COX10-DT, COX10, SERPINA1, TOP1, LINC01030, TMEM214, IQCJ-SCHIP1-AS1, FZD10-AS1, FZD10, ABHD12, TMEM185B, ZEB1, TRBV6-8, SLC2A10, LHCGR, SNORD114-12, SYCP1, COA1, RNU6-19P, LINC01004, VSTM2A,
LINC02457, RN7SL203P, STAT4, FH, RN7SL397P, RN7SL341P, HNRNPK, MIR7-1, RMI1, RNY3P1, MIR646, SPARCL1, RNA5SP38, EEF2K, STOM, DES, RACK1, MTSS2, SOCS2-AS1, SLC6A20, RN7SKP52, RNU6-347P, MYB, SACK1B, PDGFA,
MIR8086, RN7SL706P, ACBD4, PSRC1, TCHP, TBX2-AS1, LINC02875, MRPL1, LINC00456, CD9, RNA5SP299, PITPNC1, LINC02421, LINC01483, DDX28, SLC19A4P, RNU7-102P, LINC01592, PRTG, C1orf105, CDC6, RARA, ERICH6, RNA5SP184, NIT1,
MMD, PP2D1, PFDN2, SNORD114-13, S100A1, UGCG, ABTB2, ZNF281, LINC00862, MIR4484, IL6R-AS1, ERICH6-AS1, TSHZ3, ESYT2, SLC25A29, LINC01303, QDPR, CLRN2, KMT2E, SNX31, RNU6-1278P, PGCKA1, WNK1, CFAP418, UNC5A,
PLCD3, KMT2E-AS1, YWHAQ, HM13-AS1, DNAJA4, SRSF10, SPTBN2, RN7SL12P, TMC1, STRADA, SGMS1-AS1, MIR5694, MIDEAS, MIR4505, ANO1, RNU7-111P, KTN1, KRTAP1-3, CELF3, BFSP2, GLG1, LINC01132, CSK, RAB11FIP1, ULK3,
RNU6-1248P, PC, C11orf86, PAPSS2, RNU4-27P, SGMS1, C12orf75, PPM1E, MORF4L2, MORF4L2-AS1, LINC02074, EFHB, RAB5A, DDX47, PABPC1, CCSER1, NRSN2-AS1, SPIRE2, MIR548H2, PELATON, NADSYN1, CERK, ENTPD3, LINC02004, RN7SL261P,
DHCR7, LCA5, MIR1302-5, MEIOB, WASHC5, NSMCE2, RNU4-91P, SPRED2, LINC00254, LINC00994, PRICKLE2-AS2, PREX1, SRGAP1, CGN, CEACAM3, TMPRSS13, ADCY5, CAPZA1, MIR345, BUB1B, IL6R, OST4, ANKRD28, SNORD113-3, PHGDH,
RNU7-22P, CCDC85C, RN7SKP127, MIR563, HGD, RN7SKP43, CSRNP1, OSCP1, PXN-AS1, POF1B, LINC01605, RPLP0, APPL2, C1orf21, PELP1, ARRB2, NUP205, SLC40A1, LINC02915, DSCAM-IT1, HACD3, SERPINA9, RNU6-927P, RN7SL383P, LTO1,
EVA1A, GPX2, CHMP1B-AS1, GPATCH1, FGF12-AS1, OMP, HCAR3, NALCN-AS1, RN7SL575P, PLEKHA6, PPP1R14A, GUCA2A, TRAV38-1, DNAJB8, DNAJB8-AS1, LINC01951, SNORD114-14, MIR587, PRRT3, RNU6-1092P, LYRM2, CHST12, SCYL3, MYO5C, RNU6-1209P,
KCTD3, LINC02175, NRSN2, BICD2, MIR548AA2, RNU6-128P, GAPVD1, FANCA, DNMBP-AS1, SEMA3B-AS1, SEMA3B, RN7SL408P, UCN, PRKCE, EVX1-AS, HMGN1, LINC02579, EHD4, TACSTD2, ZFAT, MIR32, SLC9A2, SNORD114-15, PLA2G4E-AS1, FKBP3,
SMG9, CPNE4, IP6K3, LINC00222, AP3S2, MTMR11, MX2, RN7SL101P, SLC52A3, BCR, COL18A1-AS1, COL18A1-AS2, COL18A1, ST7L, ZNF282, SLC45A4, MIR5787, ITGA5, ZNF385A, LINC01154, HDC, MIR4314, NCMAP, ZNF335, FNTB,
CHMP1B, RNU2-11P, S100A13, FANCM, PDLIM5, COX4I2, KCTD6, CPN2, IRF5, AXIN2, HTR3D, RNU6-456P, LINC01843, PTP4A1, APOBEC3A, TMOD3, CYRIB, MIR5194, RNU7-181P, NEDD9, SPINK14, AKR1B1, PKIA, RNF43, MDM4,
B4GALNT2, LINC01229, RN7SL49P, GREB1, RNU6-400P, SNORD114-16, SLAMF9, SPINT4, PRSS16, NAALADL2-AS1, RNU6-1317P, RNY1P3, LMTK3, THRB-AS1, ALOX12B, ZSCAN23, ZNF507, RNU6-1291P, PIEZO2, MRPL14, TMEM63B, MIR635, MSX2, SAG, KRTAP5-7,
OVAAL, LINC02868, H2BC11, PTTG1IP, RNU6-1035P, ANKRD60, SPSB1, ZNF217, HSPA9, ZNF398, SNORD113-2, LINC01484, MCIDAS, RDH10-AS1, ZNF425, NT5C2, MIR6872, ARK2N, RNA5SP86, H2AC11
